microRNA set: Activation of BH3-only proteins
Species: Homo sapiens
Database: miEAA, miRPathDB Reactome mature

microRNAs (74):
hsa-miR-29c-3p, hsa-miR-330-3p, hsa-miR-125b-5p, hsa-miR-6878-5p, hsa-miR-934, hsa-miR-494-3p, hsa-miR-195-5p, hsa-miR-214-3p, hsa-miR-6505-5p, hsa-miR-21-5p, hsa-miR-148a-3p, hsa-miR-223-3p, hsa-miR-92b-5p, hsa-miR-222-3p, hsa-miR-205-5p, hsa-miR-143-3p, hsa-miR-5003-5p, hsa-miR-208b-3p, hsa-miR-1233-5p, hsa-miR-200b-3p, hsa-miR-30a-3p, hsa-miR-513a-3p, hsa-miR-29a-3p, hsa-miR-1276, hsa-miR-125a-5p,
hsa-miR-9-3p, hsa-miR-184, hsa-miR-3663-3p, hsa-miR-29b-3p, hsa-miR-8085, hsa-miR-4264, hsa-miR-193a-3p, hsa-miR-126-3p, hsa-miR-34a-5p, hsa-miR-423-3p, hsa-miR-6756-5p, hsa-miR-34b-3p, hsa-miR-892b, hsa-miR-193b-3p, hsa-miR-30d-3p, hsa-miR-6744-5p, hsa-miR-193a-5p, hsa-miR-15a-5p, hsa-miR-33a-3p, hsa-miR-429, hsa-miR-708-5p, hsa-miR-651-3p, hsa-miR-221-3p, hsa-miR-654-3p, hsa-miR-135a-5p,
hsa-miR-622, hsa-miR-33b-5p, hsa-miR-497-5p, hsa-miR-200c-3p, hsa-miR-203a-3p, hsa-miR-2861, hsa-miR-208a-3p, hsa-miR-6778-5p, hsa-miR-5693, hsa-miR-6766-5p, hsa-miR-1910-5p, hsa-miR-451a, hsa-miR-4276, hsa-miR-569, hsa-miR-513c-3p, hsa-miR-30e-3p, hsa-miR-660-5p, hsa-miR-138-5p, hsa-miR-6731-5p, hsa-miR-499a-5p, hsa-miR-24-3p, hsa-miR-409-3p, hsa-miR-3606-3p, hsa-miR-92a-2-5p
